nucleus isthmi
Danio rerio, Alliance of Genome Resources curated wild-type expression

The nucleus isthmi is a hindbrain nucleus located in the tegmentum of rhombomere 1 close to the secondary gustatory nucleus. It projects to and receives excitatory visual input from the ipsilateral optic tectum and the parvocellular and/or magnocellular superficial pretectal nucleus.

Identifier: ZFA:0000398
Parent terms: is a hindbrain nucleus; part of medulla oblongata
Aspect: zebrafish anatomy

Genes expressed here (11):
- cadm4 (cell adhesion molecule 4): (Adult, RNA in situ) PMID:18095341
- cadm1a (cell adhesion molecule 1a): (Adult, RNA in situ) PMID:18095341
- pou3f3b (POU class 3 homeobox 3b): (Adult, RNA in situ) PMID:1417821
- cadm2b (cell adhesion molecule 2b): (Adult, RNA in situ) PMID:18095341
- cadm1b (cell adhesion molecule 1b): (Adult, RNA in situ) PMID:18095341
- cadm3 (cell adhesion molecule 3): (Adult, RNA in situ) PMID:18095341
- dre-mir-153a (microRNA 153a): (Larval:Day 5, RNA in situ) PMID:17711588; (Adult, RNA in situ) PMID:17711588
- pcdh17 (protocadherin 17): (Adult, RNA in situ) PMID:25612302
- mir219.1: (Larval:Day 5, RNA in situ) PMID:17711588
- pcdh19 (protocadherin 19): (Adult, RNA in situ) PMID:25612302
- kiss1ra (KISS1 receptor a): (Adult, immunohistochemistry) PMID:31471710
